Organism: Mus musculus
Source: miEAA, miRTarBase mature

microRNAs (4):
- mmu-miR-129-5p
- mmu-miR-6951-3p
- mmu-miR-7116-3p
- mmu-miR-7650-3p

microRNA set: Brd7
